advanced glycation end-product receptor activity
Homo sapiens, Gene Ontology annotations

Combining with advanced glycation end-products and transmitting the signal to initiate a change in cell activity. Advanced glycation end-products (AGEs) form from a series of chemical reactions after an initial glycation event (a non-enzymatic reaction between reducing sugars and free amino groups of proteins).

Identifier: GO:0050785
Synonyms: AGE receptor activity; RAGE activity
Parent terms: is a signaling receptor activity
Aspect: molecular function
Evidence codes: NAS non-traceable author statement

Genes annotated directly (1):
- AGER (advanced glycosylation end-product specific receptor): enables, NAS (regulates non-canonical NF-kappaB signal transduction) PMID:15457210
